Organism: Homo sapiens
Source: miEAA, miRWalk GO mature

microRNAs (19):
hsa-miR-1-3p hsa-miR-339-5p hsa-miR-324-3p hsa-miR-324-5p hsa-miR-335-5p hsa-miR-215-5p hsa-miR-21-5p hsa-miR-484 hsa-miR-26b-5p hsa-miR-192-5p hsa-miR-320a-3p hsa-miR-615-3p hsa-miR-122-5p hsa-miR-18a-3p hsa-miR-26a-5p hsa-miR-92a-3p hsa-miR-331-3p hsa-miR-32-5p hsa-miR-7-5p

microRNA set: GO0060261 positive regulation of transcription initiation from rna polymerase ii promoter
